p001
Homo sapiens, Harmonizome dataset GeneRIF Biological Term Annotations

Set type: biological term
Association: gene-biological term associations from literature-supported statements describing functions of genes
Measurement: association by literature curation

Genes (75):
HLA-B LIMS1 MAPK14 AMELX COX4I1 HLA-DQA1 PLAU BRAF WNT1 MMP26 MTHFR SLC6A4 RETN CTLA4 SOX2 PIK3CA TLR4 MMP10 RARRES2 MAOA HLA-DRB1 DRD4 WFDC2 CCL5 IL13
TFPI ENHO NRG1 PEPD IL4 IFNG ESR1 PROM1 SERPINE1 ANGPT1 PLAT ITLN1 TNF HIF1A NPPB MMP20 PRF1 JUN EPAS1 ANGPT2 ENAM NOTCH1 DTNBP1 HLA-DQB1 LTBP4
CTNNBIP1 SLC30A1 CDH1 NFE2L2 VDR CAMK4 SYP TNFRSF11B PPARG ADIPOQ SLC39A3 SLC39A1 PTEN TRPC3 DCXR RARB NAMPT TFIP11 CRP FCGR3B KCNN3 LEP SLC1A3 AR HNF1A-AS1
